Phenotype: waved hair
Species: Rattus norvegicus
Database: Rat Genome Database, Mammalian Phenotype annotations
Description: hair or fur having undulations or a sinusoidal shape
Identifier: MP:0000410
Synonyms: wavy hair
Parent terms: is a abnormal coat appearance

Genes whose perturbation gives this phenotype (1):
- Edaradd (EDAR associated via death domain): PMID:15829729
